Organism: Danio rerio
Source: FishEnrichr library GO Biological Process GeneRIF Predicted zscore
Set type: genes predicted for the term from their co-expression with genes already linked to it

Genes (103):
abcc6a, ackr3b, adgra2, adgrg6, ajuba, and2, aqp3a, atoh1a, atp2b1a, barx1, bmp2a, bmper, boc, canx, casp3a, ccndx, cdon, cfl1l, cldnb, clint1a, col10a1a, col12a1b, col1a1a, col1a1b, crabp2a,
creb3l2, cxadr, cyp26b1, cyp26c1, ddit3, dlx1a, dlx2a, dlx3b, dlx5a, ebf3a, ednraa, enpp2, eps15l1a, erbb2, fgf10a, fgf10b, fgf20a, fgfr2, fgfrl1b, flot2a, foxc1b, foxg1a, fxyd3, fzd2, gfi1aa,
gli2a, gnb1a, grem2b, grhl1, hapln1a, her4.2, hes1, hey1, ifitm5, itga8, jag1b, jdp2b, jupa, kcng4b, kitlga, klf2b, klf6a, lum, mical2b, mmp11a, mmp14a, myo6b, net1, nkx3-2, nqo1,
nr2f1b, otol1a, pax7b, pax9, pcdh18b, pcsk5a, prdm5, prp, ptgdsb.1, ptmaa, rbm24a, rln1, runx2b, sfrp2, six1b, sox21a, sox5, stat6, tbx2b, tp63, trib3, tshz1, twist3, vclb, wls,
wnt5b, yap1, znf143b

Gene list: mechanosensory lateral line system development (GO:0048881)
